Structure: urinary system mesenchyme
Species: Mus musculus
Database: Alliance of Genome Resources curated wild-type expression
Identifier: EMAPA:35898
Parent terms: is a embryo mesenchyme; part of urinary system
Child terms with annotated genes: metanephric mesenchyme (1186); cloaca associated mesenchyme (11); cap mesenchyme (1049); ureteral mesenchyme (159); mesenchymal layer of pelvic urethra (29); mesenchyme of urogenital sinus (86); mesenchymal layer of dorsal pelvic urethra (8)
Aspect: anatomical structure
Further genes annotated only to more specific terms: 1309

Genes expressed here (21):
- Ccn4 (cellular communication network factor 4): (TS23, RNA in situ) PMID:21267068
- Wnt5a (WNT family member 5A): (TS17, RNA in situ) PMID:25412793
- Podn (podocan): (TS23, RNA in situ) PMID:21267068
- Serpinh1 (serine (or cysteine) peptidase inhibitor, clade H, member 1): (TS19, immunohistochemistry) PMID:9880238
- Pdgfra (platelet derived growth factor receptor, alpha polypeptide): (TS22, immunohistochemistry) PMID:30323271
- Spire2 (spire type actin nucleation factor 2): (TS23, RNA in situ) PMID:21267068
- Fgf7 (fibroblast growth factor 7): (TS24, RNA in situ) PMID:7655084
- Bmp4 (bone morphogenetic protein 4): (TS18, RNA in situ) PMID:21281623
- Tbx18 (T-box18): (TS19, RNA in situ) PMID:21281623
- Tshz3 (teashirt zinc finger family member 3): (TS19, RNA in situ) PMID:39420202; (TS20, RNA in situ) PMID:39420202
- Smad9 (SMAD family member 9): (TS17, immunohistochemistry) PMID:21281623
- Dact1 (dishevelled-binding antagonist of beta-catenin 1): (TS23, RNA in situ) PMID:21267068
- Ptch1 (patched 1): (TS21, RNA in situ) PMID:17202190; (TS19, RNA in situ) PMID:17202190
- Pax2 (paired box 2): (TS19, knock-in reporter) PMID:22410172
- Agtr2 (angiotensin II receptor, type 2): (TS25, RNA in situ) PMID:10024874; (TS19, RNA in situ) PMID:10024874; 2 more
- Adam12 (ADAM metallopeptidase domain 12): (TS23, RNA in situ) PMID:21267068
- Smad5 (SMAD family member 5): (TS17, immunohistochemistry) PMID:21281623
- Gli1 (GLI-Kruppel family member GLI1): (TS21, RNA in situ) PMID:17202190; (TS19, RNA in situ) PMID:17202190
- Ar (androgen receptor): (TS26, immunohistochemistry) PMID:11735006; (TS24, RNA in situ) PMID:9533962
- Tm4sf5 (transmembrane 4 superfamily member 5): (TS23, RNA in situ) PMID:21267068
- Smad1 (SMAD family member 1): (TS17, immunohistochemistry) PMID:21281623
